Macrophagic myofasciitis
Homo sapiens, Enrichr library Rare Diseases AutoRIF Gene Lists

Set type: genes associated with a disease
Resource: https://amp.pharm.mssm.edu/geneshot/

Genes (40):
AFM, AFP, BCR, CAST, CCL2, CCL3, CD14, CD1A, CD68, CD83, CD86, CDH1, CIITA, CRHR2, CXCR1, CXCR3, DDC, DENND2B, EBP, ECD, HDAC1, HLA-DRB1, HMOX1, HP, IFNAR1,
IFNG, IL5, LOX, MAL, MRC1, MTA1, RHO, SOCS1, SPP1, STAT1, STAT6, TBP, TNF, TREM2, TYROBP
